SLC35E4 (Homo sapiens): relations recorded in curated interaction databases

SLC35E4 interacts with AQP6 (IntAct/BioGRID) [PMID 32296183]; CNR2 (IntAct/BioGRID) [PMID 32296183]; GPR101 (IntAct/BioGRID) [PMID 32296183]; GPR42 (IntAct/BioGRID) [PMID 32296183]; HSD17B13 (IntAct/BioGRID) [PMID 32296183]; MMGT1 (IntAct/BioGRID) [PMID 32296183]; MUC1 (IntAct/BioGRID) [PMID 32296183]; RIGI (BioGRID) [PMID 32513696]; SCN3B (IntAct/BioGRID) [PMID 32296183]; SLC10A1 (IntAct/BioGRID) [PMID 32296183]; SLC13A4 (IntAct/BioGRID) [PMID 32296183]; TIMMDC1 (IntAct/BioGRID) [PMID 32296183]; TMEM14B (IntAct/BioGRID) [PMID 32296183]; TMEM237 (IntAct/BioGRID) [PMID 32296183]; TMEM31 (BioGRID) [PMID 32296183]; UNC93A (IntAct/BioGRID) [PMID 32296183]; VMA21 (IntAct/BioGRID) [PMID 32296183].